# hyperresponsiveness

Organism: Homo sapiens
Source: Harmonizome dataset GeneRIF Biological Term Annotations
Set type: biological term
Association: gene-biological term associations from literature-supported statements describing functions of genes
Measurement: association by literature curation

Genes (75):
ADIPOQ, CFTR, CCR3, GSTP1, LGALS9, ITGB4, STAT6, STAT1, IL5RA, TNF, LGALS3, TAGLN, RNASE2, CXCL8, IL13, ESR1, IL6, SMAD7, IGF1R, TLR9, TLR4, GATA1, MMP9, MYD88, LTB4R,
IL4, PLA2G10, ADAM33, RHOA, ITGB5, MS4A2, RNASE3, HTR2A, PTEN, ABL1, AGTR1, APOA1, NOS3, ADRB2, CASP10, CHI3L1, IL12A, STAT3, ORMDL3, IL25, EPX, F2R, ADRA1A, ALOX15, AGFG1,
EGFR, PRG2, GSDMB, BCR, RETNLB, ARG2, ARG1, TNFRSF1A, GSTM1, LEPQTL1, IL5, IGF1, HSPD1, MYLK, NFKBIA, PRKCZ, BDNF, IFNG, PPP1R14A, MYH11, TSLP, GH1, NQO1, IL9, SCGB1A1
